Organism: Aspergillus nidulans FGSC A4
Source: Gene Ontology annotations
Aspect: biological process
Evidence codes: IBA biological aspect of ancestor; IEA electronic annotation

Genes annotated directly (1):
- ANIA_08213 (bifunctional thymidylate/uridylate kinase): involved in, IBA; IEA

GO term: dTDP biosynthetic process
The chemical reactions and pathways resulting in the formation of dTDP, deoxyribosylthymine diphosphate (2'-deoxyribosylthymine5'-diphosphate).
Identifier: GO:0006233
Synonyms: dTDP anabolism; dTDP biosynthesis; dTDP formation; dTDP synthesis
Parent terms: is a pyrimidine deoxyribonucleoside diphosphate biosynthetic process; is a pyrimidine deoxyribonucleotide biosynthetic process; is a dTDP metabolic process
